Reduced visual acuity (part 1 of 2)
Homo sapiens, Human Phenotype Ontology gene annotations

Identifier: HP:0007663
Synonyms: Decreased central vision; Decreased clarity of vision; Decreased visual acuity; Poor visual acuity
Parent terms: is a Visual impairment
Child terms with annotated genes: Blindness (316); Amblyopia (126); Sudden loss of visual acuity (5); Severely reduced visual acuity (55); Moderately reduced visual acuity (15); Visual acuity test abnormality (22); Mildly reduced visual acuity (10); Very low visual acuity (6); Ultra-low vision (8)

Genes with this phenotype in their diseases (362):
- FZD4: exudative vitreoretinopathy 1 (OMIM:133780, 12/14); Familial exudative vitreoretinopathy (ORPHA:891, frequent); Retinopathy of prematurity (ORPHA:90050, occasional); 1 more
- COL8A2: Posterior polymorphous corneal dystrophy (ORPHA:98973, occasional); Fuchs endothelial corneal dystrophy (ORPHA:98974, very frequent)
- BBIP1: Bardet-Biedl syndrome (ORPHA:110, frequent)
- OPN1LW: blue cone monochromacy (OMIM:303700)
- OCRL: oculocerebrorenal syndrome (OMIM:309000)
- CNGB1: Retinitis pigmentosa (ORPHA:791, occasional)
- SLC45A2: Oculocutaneous albinism type 4 (ORPHA:79435, very frequent)
- PANK4: cataract 49 (OMIM:619593, 6/6)
- ABCA4: Retinitis pigmentosa (ORPHA:791, occasional); severe early-childhood-onset retinal dystrophy (OMIM:248200, 15/15); Stargardt disease (ORPHA:827, obligate); 1 more
- SDCCAG8: Bardet-Biedl syndrome (ORPHA:110, frequent); Bardet-Biedl syndrome 16 (OMIM:615993, 2/2)
- NR2E3 (nuclear receptor subfamily 2 group E member 3): Retinitis pigmentosa (ORPHA:791, occasional); retinitis pigmentosa 37 (OMIM:611131, 14/14)
- DOT1L: Nil-Deshwar neurodevelopmental syndrome (OMIM:621265, 1/8)
- PDZD7: Usher syndrome type 2 (ORPHA:231178, frequent)
- SPATA7: Retinitis pigmentosa (ORPHA:791, occasional); Severe early-childhood-onset retinal dystrophy (ORPHA:364055, frequent)
- SLC7A14: Retinitis pigmentosa (ORPHA:791, occasional); retinitis pigmentosa 68 (OMIM:615725, 1/1)
- RP1 (RP1 axonemal microtubule associated): retinitis pigmentosa 1 (OMIM:180100, 16/18); Retinitis pigmentosa (ORPHA:791, occasional)
- SAXO6: Retinitis pigmentosa (ORPHA:791, occasional)
- TTLL5: cone-rod dystrophy 19 (OMIM:615860, 5/5)
- PEX7: peroxisome biogenesis disorder 9B (OMIM:614879, 1/1)
- CYP1B1: Congenital glaucoma (ORPHA:98976, occasional)
- ARL2BP (ARF like GTPase 2 binding protein): Retinitis pigmentosa (ORPHA:791, occasional); retinitis pigmentosa with or without situs inversus (OMIM:615434, 4/4)
- SLC4A2: osteopetrosis, autosomal recessive 9 (OMIM:620366, 1/1)
- TSEN15: Pontocerebellar hypoplasia type 2 (ORPHA:2524, frequent)
- ADGRV1: Usher syndrome type 2 (ORPHA:231178, frequent)
- KRT12: corneal dystrophy, Meesmann, 1 (OMIM:122100)
- OTX2: Severe early-childhood-onset retinal dystrophy (ORPHA:364055, frequent)
- KIDINS220: spastic paraplegia, intellectual disability, nystagmus, and obesity (OMIM:617296, 1/3)
- FRMD7: nystagmus 1, congenital, X-linked (OMIM:310700)
- TMEM98: nanophthalmos 4 (OMIM:615972, 9/9)
- PSAP: Metachromatic leukodystrophy, adult form (ORPHA:309271, occasional); Metachromatic leukodystrophy, juvenile form (ORPHA:309263, occasional); Metachromatic leukodystrophy, late infantile form (ORPHA:309256, occasional)
- BBS12: Bardet-Biedl syndrome (ORPHA:110, frequent)
- CRLS1: combined oxidative phosphorylation deficiency 57 (OMIM:620167, 1/4)
- PDE6H: achromatopsia 6 (OMIM:610024, 3/3); Achromatopsia (ORPHA:49382, frequent)
- NBAS: short stature-optic atrophy-Pelger-Huët anomaly syndrome (OMIM:614800)
- SCLT1: Bardet-Biedl syndrome (ORPHA:110, frequent)
- CHRDL1 (chordin like 1): isolated congenital megalocornea (OMIM:309300, 16/16)
- LRMDA: oculocutaneous albinism type 7 (OMIM:615179, 9/9)
- CEP250: cone-rod dystrophy and hearing loss 2 (OMIM:618358, 2/2)
- MFSD8: macular dystrophy with central cone involvement (OMIM:616170, 6/6)
- LRIT3: congenital stationary night blindness 1F (OMIM:615058, 2/2)
- FBN1: progeroid and marfanoid aspect-lipodystrophy syndrome (OMIM:616914, 1/1)
- ARMC9: Joubert syndrome 30 (OMIM:617622, 1/11)
- SDHAF1: Isolated succinate-CoQ reductase deficiency (ORPHA:3208, frequent)
- LRAT: Retinitis pigmentosa (ORPHA:791, occasional); Severe early-childhood-onset retinal dystrophy (ORPHA:364055, frequent); Leber congenital amaurosis 14 (OMIM:613341)
- LRP6: (OMIM:621268)
- PTPN22: Oligoarticular juvenile idiopathic arthritis (ORPHA:85410, occasional)
- PDE6G: Retinitis pigmentosa (ORPHA:791, occasional); retinitis pigmentosa 57 (OMIM:613582, 6/6)
- BEST1: retinitis pigmentosa 50 (OMIM:613194); autosomal recessive bestrophinopathy (OMIM:611809); Retinitis pigmentosa (ORPHA:791, occasional); 1 more
- SELENOI: Autosomal recessive complex spastic paraplegia due to Kennedy pathway dysfunction (ORPHA:506353, frequent); spastic paraplegia 81, autosomal recessive (OMIM:618768, 2/4)
- ARHGEF18: retinitis pigmentosa 78 (OMIM:617433, 3/3); Retinitis pigmentosa (ORPHA:791, occasional)
- TTC8: Bardet-Biedl syndrome (ORPHA:110, frequent); Retinitis pigmentosa (ORPHA:791, occasional); retinitis pigmentosa 51 (OMIM:613464, 4/4)
- BORCS8: neurodegeneration, infantile-onset, with optic atrophy and brain abnormalities (OMIM:620987, 1/1)
- KIF11: microcephaly with or without chorioretinopathy, lymphedema, or impaired intellectual development (OMIM:152950)
- KIZ (kizuna centrosomal protein): Retinitis pigmentosa (ORPHA:791, occasional); retinitis pigmentosa 69 (OMIM:615780, 2/3)
- MYOC: Congenital glaucoma (ORPHA:98976, occasional)
- XYLT2: autosomal recessive inherited pseudoxanthoma elasticum (OMIM:264800, 50/195)
- TUBB4B (tubulin beta 4B class IVb): Leber congenital amaurosis with early-onset deafness (OMIM:617879, 6/6)
- SEMA4A: Retinitis pigmentosa (ORPHA:791, occasional); retinitis pigmentosa 35 (OMIM:610282)
- IL2RB: Oligoarticular juvenile idiopathic arthritis (ORPHA:85410, occasional)
- SLC38A8: foveal hypoplasia - optic nerve decussation defect - anterior segment dysgenesis syndrome (OMIM:609218, 9/9)
- BBS2: retinitis pigmentosa 74 (OMIM:616562, 8/8); Bardet-Biedl syndrome (ORPHA:110, frequent); Retinitis pigmentosa (ORPHA:791, occasional)
- CLN3: neuronal ceroid lipofuscinosis 3 (OMIM:204200, 1/1); retinitis pigmentosa 101 (OMIM:621548, 12/16)
- RIMS2: cone-rod synaptic disorder syndrome, congenital nonprogressive (OMIM:618970, 6/6)
- EYS: Retinitis pigmentosa (ORPHA:791, occasional)
- TMEM216: retinitis pigmentosa 98 (OMIM:620996, 27/27); Retinitis pigmentosa (ORPHA:791, occasional)
- SCO2: myopia 6 (OMIM:608908, 2/2)
- FDXR: multiple mitochondrial dysfunctions syndrome 9B (OMIM:620887, 1/1)
- RP1L1: Retinitis pigmentosa (ORPHA:791, occasional); retinitis pigmentosa 88 (OMIM:618826, 4/4)
- NMNAT1: Leber congenital amaurosis 9 (OMIM:608553, 27/27)
- CRB1: Retinitis pigmentosa (ORPHA:791, occasional); retinitis pigmentosa 12 (OMIM:600105, 7/7); Leber congenital amaurosis 8 (OMIM:613835, 22/22)
- PRCD: Retinitis pigmentosa (ORPHA:791, occasional)
- BBS9: Bardet-Biedl syndrome (ORPHA:110, frequent)
- PRPF6: Retinitis pigmentosa (ORPHA:791, occasional); retinitis pigmentosa 60 (OMIM:613983, 2/2)
- RGS9: prolonged electroretinal response suppression 1 (OMIM:608415, 5/5)
- HPS3: Hermansky-Pudlak syndrome 3 (OMIM:614072, 1/1)
- FOXE3: congenital primary aphakia (OMIM:610256, 8/8)
- HPS5: Hermansky-Pudlak syndrome 5 (OMIM:614074, 4/4)
- ANKRD55: Oligoarticular juvenile idiopathic arthritis (ORPHA:85410, occasional)
- SDHA: Isolated succinate-CoQ reductase deficiency (ORPHA:3208, frequent)
- NPHP1: Bardet-Biedl syndrome (ORPHA:110, frequent)
- HGSNAT: Retinitis pigmentosa (ORPHA:791, occasional); retinitis pigmentosa 73 (OMIM:616544, 2/6)
- AHI1: Retinitis pigmentosa (ORPHA:791, occasional)
- SH3BP2 (SH3 domain binding protein 2): cherubism (OMIM:118400)
- SLC39A14 (solute carrier family 39 member 14): hyperostosis cranialis interna (OMIM:144755)
- RPGR: X-linked cone-rod dystrophy 1 (OMIM:304020); Retinitis pigmentosa (ORPHA:791, occasional); macular degeneration, X-linked atrophic (OMIM:300834); 2 more
- OPN1MW: blue cone monochromacy (OMIM:303700)
- ELOVL1: ichthyotic keratoderma, spasticity, hypomyelination, and dysmorphic facial features (OMIM:618527)
- LAMB2: LAMB2-related infantile-onset nephrotic syndrome (OMIM:614199, 8/8)
- MTFMT: combined oxidative phosphorylation defect type 15 (OMIM:614947, 2/3)
- CEP19: Bardet-Biedl syndrome (ORPHA:110, frequent)
- ARL2: microcornea, rod-cone dystrophy, cataract, and posterior staphyloma 1 (OMIM:619082, 4/4)
- ZEB1: posterior polymorphous corneal dystrophy 3 (OMIM:609141, 1/1); Posterior polymorphous corneal dystrophy (ORPHA:98973, occasional); Fuchs endothelial corneal dystrophy (ORPHA:98974, very frequent); 1 more
- PRPF8: Retinitis pigmentosa (ORPHA:791, occasional)
- WDPCP (WD repeat containing planar cell polarity effector): Bardet-Biedl syndrome (ORPHA:110, frequent)
- FOXC1: Isolated aniridia (ORPHA:250923, very frequent)
- PCDH15: Usher syndrome type 1 (ORPHA:231169, frequent)
- SDHB (succinate dehydrogenase complex iron sulfur subunit B): Isolated succinate-CoQ reductase deficiency (ORPHA:3208, frequent)
- TMEM126A: autosomal recessive optic atrophy, OPA7 type (OMIM:612989)
- NF2: Full NF2-related schwannomatosis (ORPHA:637, frequent)
- CA4: Retinitis pigmentosa (ORPHA:791, occasional)
- LRP5: exudative vitreoretinopathy 1 (OMIM:133780, 12/14); osteoporosis-pseudoglioma syndrome (OMIM:259770, 4/4); Familial exudative vitreoretinopathy (ORPHA:891, frequent); 2 more
- CDC42: Takenouchi-Kosaki syndrome (ORPHA:487796, occasional)
- TUBA3D: keratoconus 9 (OMIM:617928, 2/2)
- RLBP1: Retinitis pigmentosa (ORPHA:791, occasional); Newfoundland cone-rod dystrophy (OMIM:607476, 26/26)
- RNU6-8: Retinitis pigmentosa (ORPHA:791, occasional)
- TUB: Retinitis pigmentosa (ORPHA:791, occasional); retinal dystrophy and obesity (OMIM:616188, 1/1)
- FAM161A: Retinitis pigmentosa (ORPHA:791, occasional)
- ESPN: Usher syndrome type 1 (ORPHA:231169, frequent)
- LAMP2: Danon disease (ORPHA:34587, frequent)
- EPG5: neurodevelopmental disorder with parkinsonism or other movement abnormalities (OMIM:621506, 11/11)
- PDE6B: Retinitis pigmentosa (ORPHA:791, occasional)
- DTNBP1: Hermansky-Pudlak syndrome 7 (OMIM:614076, 1/1)
- SAG: Retinitis pigmentosa (ORPHA:791, occasional); retinitis pigmentosa 96 (OMIM:620228, 17/18)
- CEP290: Bardet-Biedl syndrome (ORPHA:110, frequent); Joubert syndrome 5 (OMIM:610188); Senior-Loken syndrome 6 (OMIM:610189, 2/2)
- BBS5: Bardet-Biedl syndrome (ORPHA:110, frequent); Bardet-Biedl syndrome 5 (OMIM:615983, 9/9)
- USH2A: Retinitis pigmentosa (ORPHA:791, occasional); Usher syndrome type 2 (ORPHA:231178, frequent)
- UBIAD1 (UbiA prenyltransferase domain containing 1): Schnyder corneal dystrophy (OMIM:121800)
- RGR: Retinitis pigmentosa (ORPHA:791, occasional)
- RP9: Retinitis pigmentosa (ORPHA:791, occasional)
- RGS9BP: prolonged electroretinal response suppression 2 (OMIM:620344, 5/5)
- IMPG2: vitelliform macular dystrophy 5 (OMIM:616152, 8/8); Retinitis pigmentosa (ORPHA:791, occasional); retinitis pigmentosa 56 (OMIM:613581, 11/11)
- SNRNP200: Retinitis pigmentosa (ORPHA:791, occasional)
- MIEF1: optic atrophy 14 (OMIM:620550, 2/2)
- DLD: Pyruvate dehydrogenase E3 deficiency (ORPHA:2394, occasional)
- NDP: Familial exudative vitreoretinopathy (ORPHA:891, frequent); exudative vitreoretinopathy 2, X-linked (OMIM:305390, 4/4); Retinopathy of prematurity (ORPHA:90050, occasional); 1 more
- WFS1: Wolfram-like syndrome (OMIM:614296, 4/4)
- MTRFR: hereditary spastic paraplegia 55 (OMIM:615035, 2/2); Autosomal recessive spastic paraplegia type 55 (ORPHA:320375, frequent)
- TSEN54: Pontocerebellar hypoplasia type 2 (ORPHA:2524, frequent)
- SSBP1: optic atrophy 13 with retinal and foveal abnormalities (OMIM:165510)
- TSEN2: Pontocerebellar hypoplasia type 2 (ORPHA:2524, frequent)
- PUF60 (poly(U) binding splicing factor 60): 8q24.3 microdeletion syndrome (ORPHA:508488, frequent)
- CD247: Oligoarticular juvenile idiopathic arthritis (ORPHA:85410, occasional)
- ASPH: facial dysmorphism-lens dislocation-anterior segment abnormalities-spontaneous filtering blebs syndrome (OMIM:601552, 1/2)
- RTN4IP1: optic atrophy 10 with or without ataxia, impaired intellectual development, and seizures (OMIM:616732, 6/6)
- UCHL1: early-onset progressive neurodegeneration-blindness-ataxia-spasticity syndrome (OMIM:615491, 3/3)
- KIF1C: Autosomal spastic paraplegia type 58 (ORPHA:397946, very rare); spastic ataxia 2 (OMIM:611302, 1/7)
- IMPDH1: retinitis pigmentosa 10 (OMIM:180105, 1/1); Retinitis pigmentosa (ORPHA:791, occasional); Leber congenital amaurosis 11 (OMIM:613837)
- PRPH2 (peripherin 2): Retinitis pigmentosa (ORPHA:791, occasional); Severe early-childhood-onset retinal dystrophy (ORPHA:364055, frequent); vitelliform macular dystrophy 3 (OMIM:608161, 1/1); 3 more
- HPS4: Hermansky-Pudlak syndrome 4 (OMIM:614073, 7/7)
- SAMD7: macular dystrophy with or without cone dysfunction (OMIM:620762, 7/8)
- PRDX1: methylmalonic aciduria and homocystinuria type cblC (OMIM:277400)
- RNU6-2: Retinitis pigmentosa (ORPHA:791, occasional)
- DNMBP: cataract 48 (OMIM:618415, 11/12)
- PDXK: neuropathy, hereditary motor and sensory, type VIc, with optic atrophy (OMIM:618511, 2/2)
- FSD1L: Retinitis pigmentosa (ORPHA:791, occasional); Retinitis pigmentosa 109 (OMIM:621656, 6/6)
- IMPG1: Retinitis pigmentosa (ORPHA:791, occasional)
- CTNNB1: Familial exudative vitreoretinopathy (ORPHA:891, frequent)
- FSCN2: Retinitis pigmentosa (ORPHA:791, occasional)
- VWA8: retinitis pigmentosa 97 (OMIM:620422, 11/11)
- ALMS1: Severe early-childhood-onset retinal dystrophy (ORPHA:364055, frequent)
- TSEN34: Pontocerebellar hypoplasia type 2 (ORPHA:2524, frequent)
- ROM1: Retinitis pigmentosa (ORPHA:791, occasional)
- TRIM32: Bardet-Biedl syndrome (ORPHA:110, frequent)
- FBXL4: mitochondrial DNA depletion syndrome 13 (OMIM:615471, 7/51)
- POMGNT1: retinitis pigmentosa 76 (OMIM:617123, 4/4); Retinitis pigmentosa (ORPHA:791, occasional)
- SLC1A3: Episodic ataxia type 6 (ORPHA:209967, occasional)
- BBS1: Bardet-Biedl syndrome 1 (OMIM:209900, 15/15); Bardet-Biedl syndrome (ORPHA:110, frequent); Retinitis pigmentosa (ORPHA:791, occasional)
- RNU4-2: Retinitis pigmentosa (ORPHA:791, occasional)
- UBAP1L: Zeitz-Han retinal dystrophy (OMIM:621558, 20/21)
- SALL2: coloboma, ocular, autosomal recessive (OMIM:216820, 3/3)
- PXDN: anterior segment dysgenesis 7 (OMIM:269400, 11/11)
- MAPKAPK3: patterned macular dystrophy 3 (OMIM:617111)
- BBS4: Bardet-Biedl syndrome (ORPHA:110, frequent)
- H4C9: Tessadori-Van Haaften neurodevelopmental syndrome 4 (OMIM:619951, 1/3)
- INPP4A: neurodevelopmental disorder with growth impairment, quadriparesis, and poor or absent speech (OMIM:621354, 2/2)
- TOPORS: Retinitis pigmentosa (ORPHA:791, occasional)
- TULP1 (TUB like protein 1): retinitis pigmentosa 14 (OMIM:600132, 5/5); Retinitis pigmentosa (ORPHA:791, occasional); Leber congenital amaurosis 15 (OMIM:613843, 7/7)
- SCYL1: Acute infantile liver failure-cerebellar ataxia-peripheral sensory motor neuropathy syndrome (ORPHA:466794)
- PTPN2: Oligoarticular juvenile idiopathic arthritis (ORPHA:85410, occasional)
- NHS: Nance-Horan syndrome (ORPHA:627, frequent)
- PRIMPOL: myopia 22, autosomal dominant (OMIM:615420, 1/8)
- TRPM1: congenital stationary night blindness 1C (OMIM:613216, 6/6)
- ACO2: optic atrophy 9 (OMIM:616289, 2/2)
- SPOUT1: neurodevelopmental disorder with poor growth, seizures, and brain abnormalities (OMIM:621154, 1/6)
- RPGRIP1: cone-rod dystrophy 13 (OMIM:608194, 5/5); Leber congenital amaurosis 6 (OMIM:613826, 38/38)
- DHX38: Retinitis pigmentosa (ORPHA:791, occasional)
- TEFM: combined oxidative phosphorylation deficiency 58 (OMIM:620451, 1/5)
- TYR: oculocutaneous albinism type 1A (OMIM:203100)
- STAT4: Oligoarticular juvenile idiopathic arthritis (ORPHA:85410, occasional)
- PCYT1A: spondylometaphyseal dysplasia-cone-rod dystrophy syndrome (OMIM:608940, 8/10)
- MAK: retinitis pigmentosa 62 (OMIM:614181, 8/8); Retinitis pigmentosa (ORPHA:791, occasional)
- KLHL7: Retinitis pigmentosa (ORPHA:791, occasional); retinitis pigmentosa 42 (OMIM:612943, 5/5)
- COL4A1: brain small vessel disease 1 with or without ocular anomalies (OMIM:175780, very rare)
- GSN: AGel amyloidosis (ORPHA:85448, frequent)
- OPN1SW: Tritanopia (ORPHA:88629, occasional)
- FZD5: microphthalmia/coloboma 11 (OMIM:620731, 6/12)
- ARSA (arylsulfatase A): Metachromatic leukodystrophy, adult form (ORPHA:309271, occasional); Metachromatic leukodystrophy, juvenile form (ORPHA:309263, occasional); Metachromatic leukodystrophy, late infantile form (ORPHA:309256, occasional)
- ATOH7 (atonal bHLH transcription factor 7): Persistent hyperplastic primary vitreous (ORPHA:91495, very frequent)
- DNA2: Rothmund-Thomson syndrome type 4 (OMIM:620819, 7/7)
- CFAP410: Retinal Dystrophy with or without Macular Staphyloma (OMIM:617547, 2/3)
- RFT1: RFT1-congenital disorder of glycosylation (OMIM:612015, 3/3)
- ARL3: Retinitis pigmentosa (ORPHA:791, occasional); retinitis pigmentosa 83 (OMIM:618173, 5/5)
- FXN: Friedreich ataxia 1 (OMIM:229300, occasional); Friedreich ataxia (ORPHA:95, occasional)
- CLEC3B: macular dystrophy, retinal, 4 (OMIM:619977, 4/6)
- CFAP418: Bardet-Biedl syndrome (ORPHA:110, frequent); Retinitis pigmentosa (ORPHA:791, occasional); cone-rod dystrophy 16 (OMIM:614500)
- MECR: Optic Atrophy 16 (OMIM:620629, 1/2); dystonia, childhood-onset, with optic atrophy and basal ganglia abnormalities (OMIM:617282, 1/7); MEPAN syndrome (ORPHA:508093, frequent)
